Gene list: PMC4622586 F1
Species: Homo sapiens
Database: Enrichr library PFOCR Pathways 2023
Study: PMC4622586
Set type: genes read from a pathway figure of a published paper
Resource: https://pfocr.wikipathways.org/

Genes (15):
C3 C4A C4B C5 C6 C7 CD46 CD55 CD55B CD59 CD59B FH FLNB TCN1 VTN
